Organism: Gallus gallus
Source: miRDB v6.0
Method: targets predicted by MirTarget, scored from 50 to 100; a score above 80 is most likely real

Predicted targets, score 80 to 90 (37):
COG5, IRS2, POMT1, ACSL4, NPFFR2, PHAF1, INO80D, BICD1, SPEF2, ESYT3, NPR3, PCDH9, CA8, SEMA3D, STIM2, NEFL, VTA1, WDPCP, GFRA1, FGF13, EIF2AK4, PIKFYVE, PLCB4, PHF21A, ATP6V1E1,
CBP8Q2A, DIPK2B, LPGAT1, BEND5, BDNF, LARP4, SPIA3, PLPPR3, LXN, ASXL3, OTOA, LOC107056693

Predicted targets, score 90 to 100 (14):
A1CF, ASF1A, PAPSS1, SPOCK3, ERCC5, BTBD9, ADAT1, EGFR, ZNF76, TM4SF1a, PROX1, NOX3, DCAF17, INTS9

Transcript models since retired from RefSeq, score 80 or more (39):
- XM_015299011
- XM_015280248
- XM_015289532
- XM_015285110
- XM_015292610
- XM_015282612
- XM_004934602
- XM_015278612
- XM_015289533
- XM_015299210
- XM_015283621
- XM_004942680
- XM_015302642
- XM_015289537
- XM_004935019
- XM_015280091
- XM_015284197
- XM_015294561
- XM_416296
- XM_004935020
- XM_419201
- XM_015282613
- XM_015302603
- XM_004935021
- XM_015278614
- XM_015288982
- XM_015284239
- XM_015284240
- XM_004945303
- XM_015294559
- XM_015282611
- XM_015278610
- XM_015274512
- XM_004935649
- XM_004935648
- XM_015294560
- XM_015285109
- XM_004942677
- XM_015277901

microRNA: gga-miR-6582-5p
